ameloblastoma
Homo sapiens, Harmonizome dataset GeneRIF Biological Term Annotations

A cell type benign neoplasm that has_material_basis_in odontogenic epithelium. (Human Disease Ontology, DOID_0050894)

Set type: biological term
Association: gene-biological term associations from literature-supported statements describing functions of genes
Measurement: association by literature curation

Genes (39):
BRAF CALB2 CCNE1 CDC42 CDKN1A CDKN1B CTTN DAG1 EGFR FGF10 FGF7 FOS GLI1 HOXC13 HSPG2 ITGB1 JAG1 MDM2 MKI67 MME MMP14 MMP2 MMP9 NCAM1 NOTCH1
PTCH1 RECK RHOA RHOB SHH SMO SPARC TERT TIMP2 TMSB4X TNFRSF1A TNFSF11 TP53 XRCC1
